GO term: cellular response to arsenite(3-)
Species: Mus musculus
Database: Gene Ontology annotations
Description: Any process that results in a change in state or activity of a cell (in terms of movement, secretion, enzyme production, gene expression, etc.) as a result of an arsenite(3-) stimulus.
Identifier: GO:1903841
Parent terms: is a cellular response to arsenic-containing substance; is a cellular response to oxygen-containing compound; is a response to arsenite(3-)
Aspect: biological process
Evidence codes: IEA electronic annotation; ISO sequence orthology

Genes annotated directly (2):
- Ube2d2b (ubiquitin-conjugating enzyme E2D 2B): involved in, IEA
- Slc38a2 (solute carrier family 38, member 2): involved in, IEA; ISO
